# Lung v1-L2-Classical Monocyte

Organism: Homo sapiens
Source: Enrichr library Azimuth 2023
Set type: marker genes of a cell type
Resource: https://azimuth.hubmapconsortium.org/

Genes (9):
- FCN1 (ficolin 1)
- FPR1 (formyl peptide receptor 1)
- MNDA (myeloid cell nuclear differentiation antigen)
- MYO1F (myosin IF)
- S100A12 (S100 calcium binding protein A12)
- S100A8 (S100 calcium binding protein A8)
- SELL (selectin L)
- VCAN (versican)
- ZFP36L2 (ZFP36 like 2 zinc finger CCCH-type)
